Organism: Homo sapiens
Source: Orphanet rare diseases and associated genes

Associated genes (1):
- JAK2 (Janus kinase 2): disease-causing somatic mutation(s)

Disease: Polycythemia vera
A rare acquired myeloproliferative neoplasm characterized by an elevated absolute red blood cell mass (RBCM) caused by uncontrolled red blood cell production, frequently associated with uncontrolled white blood cell and platelet production.
Identifier: ORPHA:729
Parent terms: is a Myeloproliferative neoplasm; is a Polycythemia
